# sensory perception of sound

Organism: Canis lupus familiaris
Source: Gene Ontology annotations
Aspect: biological process
Evidence codes: IBA biological aspect of ancestor; IEA electronic annotation; ISA sequence alignment; ISS sequence or structural similarity

The series of events required for an organism to receive an auditory stimulus, convert it to a molecular signal, and recognize and characterize the signal. Sonic stimuli are detected in the form of vibrations and are processed to form a sound.

Genes annotated directly (5):
- GRXCR2 (glutaredoxin and cysteine rich domain containing 2): involved in, IEA; IBA
- KCNMA1 (potassium calcium-activated channel subfamily M alpha 1): involved in, ISA PMID:8973172
- MYH1 (myosin heavy chain 1): involved in, IEA; ISS
- OTOS (otospiralin): involved in, IEA; IBA
- USH1G (USH1 protein network component sans): involved in, IEA; IBA

Genes annotated directly: involved in, IEA (34):
ATP8B1, CACNA1D, MIR324, MIR342, SNAI2, TSPEAR, PCDH15, NPR2, SLC52A3, LHFPL5, ATP2B2, ROR1, CDC14A, MIR455, HOXA1, ATP6V0A4, TECTA, A0A8I3MRH0, DCDC2, SERPINB6, GRM7, PDZD7, USH1C, USP53, STX4,
GRXCR1, KCNQ1, CLRN3, MYH14, CLRN2, NIPBL, COL1A1, BSND, P2RX2

Genes annotated directly: involved in, IBA; IEA (15):
SLC26A5, TPRN, LHFPL3, MYO7A, TMIE, WHRN, MYO1A, TMPRSS3, CLRN1, ESPNL, MYO3B, CEACAM16, ADGRV1, MYO3A, LHFPL4

Genes annotated directly: involved in, IBA (6):
- ANKRD24 (ankyrin repeat domain 24)
- CABP4 (calcium binding protein 4)
- LRIG1 (leucine rich repeats and immunoglobulin like domains 1)
- LRIG3 (leucine rich repeats and immunoglobulin like domains 3)
- OTOF (otoferlin)
- PJVK (pejvakin)

Complexes and other annotated entities (3):
- familiaris (dog) miRNA (ENSCAFG00000057479.1): involved in, IEA
- familiaris (dog) Cfa-Mir-342_pre stem-loop: involved in, IEA
- familiaris (dog) Cfa-Mir-455-v2_pre stem-loop: involved in, IEA

Further genes annotated to more specific terms (4):
- CHRNA10 (cholinergic receptor nicotinic alpha 10 subunit)
- KIT (KIT proto-oncogene, receptor tyrosine kinase)
- TMC1 (transmembrane channel like 1)
- TMC2 (transmembrane channel like 2)

Identifier: GO:0007605
Synonyms: hearing; perception of sound
Parent terms: is a sensory perception of mechanical stimulus
Child terms with annotated genes: detection of mechanical stimulus involved in sensory perception of sound (6)
